D-glutamine and D-glutamate metabolic pathway
Rattus norvegicus, Rat Genome Database Pathway Ontology annotations

Those metabolic reactions involving D-glutamine and D-glutamate as depicted in the KEGG diagram. D-glutamic acid is naturally found primarily in the cell wall of certain bacteria.

Identifier: PW:0000081
Parent terms: is a metabolic pathway of other amino acids
Evidence codes: IEA electronic annotation

Genes annotated directly (3):
- Gls (glutaminase): IEA from KEGG
- Glud1 (glutamate dehydrogenase 1): IEA from KEGG
- Gls2 (glutaminase 2): IEA from KEGG
